Disease: Charcot-Marie-Tooth disease type 2I
Species: Homo sapiens
Database: Alliance of Genome Resources disease annotations
Description: A Charcot-Marie-Tooth disease type 2 that has material basis in heterozygous mutation in the myelin protein-zero gene (MPZ) on chromosome 1q23.
Identifier: DOID:0110158
Synonyms: Charcot-Marie-Tooth disease, axonal, autosomal dominant, type 2I; Charcot-Marie-Tooth disease, axonal, type 2I; Charcot-Marie-Tooth neuropathy, axonal, type 2I; Charcot-Marie-Tooth neuropathy, type 2I; CMT 2I; CMT2I
Parent terms: is a Charcot-Marie-Tooth disease type 2; is a autosomal dominant disease
Evidence codes: IAGP association of genotype and phenotype

Associated genes (1):
- MPZ (myelin protein zero): implicated, IAGP
